GNA12 (Homo sapiens): relations recorded in curated interaction databases

GNA12 interacts with ACTB (HPRD) [PMID 10787407]; AGTR1 (IntAct/BioGRID) [PMID 28298427]; AKAP13 (BioGRID/HPRD) [PMID 14636890]; ANLN (BioGRID) [PMID 31586073]; APP (BioGRID) [PMID 21832049]; ARAF (BioGRID) [PMID 24114843]; ARHGEF1 (IntAct/BioGRID) [PMID 14634662, 20300064]; ARHGEF11 (BioGRID/HPRD) [PMID 10026210]; ARHGEF12 (BioGRID/HPRD) [PMID 11094164, 12515866]; ARHGEF28 (BioGRID) [PMID 17595347]; BMI1 (IntAct) [PMID 34316702]; BTK (HPRD) [PMID 9796816]; CD177 (IntAct) [PMID 21193407]; CDC73 (BioGRID) [PMID 27462432]; CDH1 (BioGRID/HPRD) [PMID 11136230]; CDH15 (BioGRID/HPRD) [PMID 11136230]; CDH2 (BioGRID/HPRD) [PMID 11136230]; DRD5 (BioGRID/HPRD) [PMID 12623966]; EMC7 (BioGRID) [PMID 35271311]; F2R (BioGRID/HPRD) [PMID 8290554]; GNA11 (HPRD) [PMID 8552586]; GNA13 (BioGRID/HPRD) [PMID 8552586, 10026210, 33961781]; GNAI1 (HPRD) [PMID 8552586]; GNAI2 (HPRD) [PMID 8552586]; GNAI3 (HPRD) [PMID 8552586].
GNA12 interacts with GNAO1 (HPRD) [PMID 8552586]; GNAQ (HPRD) [PMID 8552586]; GNAS (IntAct/BioGRID/HPRD) [PMID 8552586, 26186194, 28514442, 33961781]; GNB1 (BioGRID/HPRD) [PMID 7829508, 35271311]; GNB3 (BioGRID) [PMID 22940628]; GNG2 (BioGRID) [PMID 33961781]; GNGT1 (BioGRID) [PMID 33961781]; H1-5 (IntAct) [PMID 30021884]; HSP90AA1 (BioGRID/HPRD) [PMID 11598136, 12117999]; IL3RA (IntAct/BioGRID) [PMID 21988832]; KRAS (BioGRID) [PMID 30639242]; LRRK2 (BioGRID) [PMID 20876399]; MAP3K5 (BioGRID) [PMID 17595347]; MAX (BIND) [PMID 12808131]; METTL14 (BioGRID) [PMID 36597993]; MYC (BIND) [PMID 12808131]; NAPA (HPRD) [PMID 15980433]; NUDCD2 (BioGRID) [PMID 32665550]; PCK1 (BioGRID) [PMID 21726808]; PPP2R1A (BIND/IntAct/HPRD) [PMID 15525651]; PPP5C (BioGRID/HPRD) [PMID 12176367]; PRKCA (HPRD) [PMID 8647866]; PRKCB (BioGRID) [PMID 8824244]; PRKCD (BioGRID) [PMID 8824244]; PRKCE (BioGRID) [PMID 8824244].
GNA12 interacts with RASA2 (HPRD) [PMID 9796816]; RIC8A (BioGRID) [PMID 33961781]; S1PR4 (BioGRID/HPRD) [PMID 12761884]; S1PR5 (HPRD) [PMID 11069896]; TBXA2R (BioGRID/HPRD) [PMID 8290554]; TEC (BioGRID/HPRD) [PMID 12515866]; TFCP2 (BioGRID) [PMID 31501420]; TNIP2 (BioGRID) [PMID 27609421]; TOP3B (BioGRID) [PMID 35748872]; TSHR (HPRD) [PMID 8552586, 9099903, 17891229]; VIRMA (BioGRID) [PMID 29507755]; YAP1 (BioGRID) [PMID 31501420].
GNA12 is in a complex with ITGAV (CORUM) [PMID 17452627]; P2RY2 (CORUM) [PMID 17452627].